# acetate metabolic process

Organism: Gallus gallus
Source: Gene Ontology annotations
Aspect: biological process
Evidence codes: IEA electronic annotation

The chemical reactions and pathways involving acetate, the anion of acetic acid.

Genes annotated directly (1):
- ASPA (aspartoacylase): involved in, IEA

Identifier: GO:0006083
Synonyms: acetate metabolism
Parent terms: is a monocarboxylic acid metabolic process
